microRNA set: adult locomotory behavior (GO:0008344)
Species: Rattus norvegicus
Database: miEAA, GO Annotations indirect mature

microRNAs (9):
- rno-let-7d-5p
- rno-miR-132-3p
- rno-miR-139-5p
- rno-miR-140-3p
- rno-miR-16-5p
- rno-miR-195-5p
- rno-miR-29a-3p
- rno-miR-98-5p
- rno-miR-9a-5p
